protein xylosyltransferase activity (GO:0030158)
Homo sapiens, miEAA, GO Annotations indirect mature

microRNAs (9):
- hsa-let-7b-5p
- hsa-miR-1226-3p
- hsa-miR-16-5p
- hsa-miR-18a-5p
- hsa-miR-19b-3p
- hsa-miR-20a-5p
- hsa-miR-615-3p
- hsa-miR-92a-3p
- hsa-miR-93-5p
